Gene set: menaquinone catabolic process
Species: Homo sapiens
Database: Harmonizome dataset GO Biological Process Annotations 2025
Description: The chemical reactions and pathways resulting in the breakdown of menaquinones, any of the quinone-derived compounds synthesized by intestinal bacteria. Structurally, menaquinones consist of a methylated naphthoquinone ring structure and side chains composed of a variable number of unsaturated isoprenoid residues. Menaquinones have vitamin K activity and are known as vitamin K2. (Gene Ontology, GO_0042361)
Link: http://amigo.geneontology.org/amigo/term/GO:0042361
Set type: biological process
Association: gene-biological process associations from curated gene annotations
Measurement: association by literature curation

Genes (5):
- CYP4F3 (cytochrome P450 family 4 subfamily F member 3)
- CYP4F11 (cytochrome P450 family 4 subfamily F member 11)
- CYP4F12 (cytochrome P450 family 4 subfamily F member 12)
- CYP4F2 (cytochrome P450 family 4 subfamily F member 2)
- CYP4F8 (cytochrome P450 family 4 subfamily F member 8)
